# NCI-H441

Organism: Homo sapiens
Source: Harmonizome dataset Klijn et al., Nat. Biotechnol., 2015 Cell Line Gene Mutation Profiles
Set type: cell line
Association: gene-cell line associations by mutation of gene in cell line
Measurement: single nucleotide polymorphism by microarray

Genes (165):
ADNP, AFF1, AHNAK2, AKIRIN1, ALG13, ALG14, ALG2, ALPI, ANKHD1, ANKHD1-EIF4EBP3, ANKIB1, ANKRD17, ANKRD50, AREG, ARHGAP39, ARHGAP8, ARHGEF10, ARHGEF17, ARMC10, ASPM, ASS1, ASXL2, ATP11A, BIVM-ERCC5, BLTP1,
BRPF3, BUB1, CACTIN, CATSPER1, CBX2, CCDC22, CCDC88C, CCHCR1, CCNY, CD37, CDIPT, CDK13, CFAP44, CHD1, CLCN6, COG8, CPLANE1, CROT, CTDP1, CYP2B6, DDX19A, DENND2B, DHX30, DPH2, DPY19L4,
DROSHA, EAF1, ELAC2, EP300, ERCC5, F11R, FAM13A, FAM193B, FBH1, FBXO7, FLII, FNIP2, FSAF1, FUCA1, FZD1, GALNT5, GBA2, GJC3, GLE1, GLG1, GON4L, GSTZ1, GTF2E2, HDAC9, HEATR5A,
HEATR5B, HTT, INTS1, IQGAP1, ITGB4, ITSN1, JMY, KIF18B, KIF4B, KPNA7, KRAS, KRT75, MAP9, MAPDA, MAPK7, MID2, MRE11, MTREX, MUC21, MUC4, MYCBP2, MYO7A, MYRF, NAV2, NDE1,
NDUFV3, NUFIP2, NUP210, NUP62, OBSCN, PAPOLA, PARPBP, PATL1, PCNX2, PEX39, PGBD2, PGD, PHOSPHO2, PPL, PPP1R3F, PPP2R3B, PRKACA, PRKDC, PRPF31, PRR5-ARHGAP8, PRSS23, PUSL1, PYGB, RAB11FIP1, RFWD3,
RNGTT, RPGR, SEMA4A, SHROOM1, SKI, SLC22A31, SLC25A32, SLC35D4, SLFN5, SMC4, SP110, SPG21, SUGP2, SYMPK, SYTL1, SZT2, TAF7, TANC2, THBS3, TIGD1, TLN2, TMEM14C, TMEM237, TMEM250, TNC,
TNRC6B, TP53, TRAK1, TRRAP, TTF2, TYK2, UBE4B, UNC13D, USP36, WSB1, XPC, ZBTB37, ZFTA, ZMYND8, ZNF329
